Aphasia
Homo sapiens, Enrichr library Jensen DISEASES

Set type: genes associated with a disease
Resource: http://diseases.jensenlab.org/

Genes (20):
CBS L1CAM ZMYM2 KIF24 HOXA1 CHMP2B TARDBP VCP SMUG1 PSEN1 GRN USP15 C9orf72 LGI1 PLAT MAPT SDSL KANTR APOE ATP1A2
